Organism: Aspergillus nidulans FGSC A4
Source: Gene Ontology annotations
Aspect: biological process
Evidence codes: IEA electronic annotation

Genes annotated directly (1):
- ANIA_02150 (proline--tRNA ligase): involved in, IEA

GO term: prolyl-tRNA aminoacylation
The process of coupling proline to prolyl-tRNA, catalyzed by prolyl-tRNA synthetase. The prolyl-tRNA synthetase is a class-II synthetase. The activated amino acid is transferred to the 3'-OH group of a methionine-accetping tRNA.
Identifier: GO:0006433
Parent terms: is a tRNA aminoacylation for protein translation
